# cellular response to aldosterone

Organism: Rattus norvegicus
Source: Gene Ontology annotations
Aspect: biological process
Evidence codes: IEP expression pattern; IMP mutant phenotype; ISO sequence orthology; NAS non-traceable author statement

Any process that results in a change in state or activity of a cell (in terms of movement, secretion, enzyme production, gene expression, etc.) as a result of an aldosterone stimulus.

Genes annotated directly (11):
- Ace (angiotensin I converting enzyme): involved in, IEP PMID:11447075
- Aifm1 (apoptosis inducing factor, mitochondria associated 1): involved in, IEP PMID:24551180
- Hcn2 (hyperpolarization activated cyclic nucleotide gated potassium and sodium channel 2): involved in, IEP PMID:17644563
- Hcn4 (hyperpolarization activated cyclic nucleotide-gated potassium channel 4): involved in, IEP PMID:17644563
- Igf1r (insulin-like growth factor 1 receptor): involved in, IEP PMID:22173225
- Nr3c2 (nuclear receptor subfamily 3, group C, member 2): involved in, IMP PMID:10847590; IEP PMID:16087789
- Scnn1a (sodium channel epithelial 1 subunit alpha): acts upstream of or within, ISO | involved in, NAS PMID:24419567
- Scnn1b (sodium channel epithelial 1 subunit beta): acts upstream of or within, ISO | involved in, NAS PMID:24419567
- Scnn1g (sodium channel epithelial 1 subunit gamma): acts upstream of or within, ISO | involved in, NAS PMID:24419567
- Serpine1 (serpin family E member 1): involved in, IEP PMID:26617694
- Sgk1 (serum/glucocorticoid regulated kinase 1): acts upstream of or within, ISO

Complexes and other annotated entities (1):
- Amiloride-sensitive sodium channel complex, alpha-beta-gamma: involved in, NAS PMID:24419567

Identifier: GO:1904045
Parent terms: is a cellular response to mineralocorticoid stimulus; is a cellular response to alcohol; is a cellular response to aldehyde; is a cellular response to ketone; is a response to aldosterone
